# g2R

Organism: Caenorhabditis elegans
Source: WormBase anatomy annotations

Pharyngeal gland cells

Genes expressed here (5):
- gly-15 (Beta-1,3-galactosyl-O-glycosyl-glycoprotein beta-1,6-N-acetylglucosaminyltransferase 3): WBPaper00041256 | enriched, WBPaper00061340 | uncertain, WBPaper00005030
- B0280.7 (uncharacterized protein): WBPaper00041256 | enriched, WBPaper00061340
- nlr-1 (Neurexin like receptor 1): WBPaper00037763
- lys-8 (LYSozyme): WBPaper00005281
- hlh-2 (Helix-loop-helix protein hlh-2): WBPaper00002826

Genes expressed here: WBPaper00034741 (5):
unc-7, inx-7, inx-3, inx-11, inx-9

Genes expressed here: WBPaper00041256 (14):
- F15D4.5 (CCHC-type domain-containing protein)
- nas-12 (Zinc metalloproteinase nas-12)
- phat-1 (ShKT domain-containing protein)
- phat-2 (ShKT domain-containing protein)
- phat-3 (ShKT domain-containing protein)
- phat-4 (ShKT domain-containing protein)
- phat-6 (PHAryngeal gland Toxin-related)
- scl-3 (SCP domain-containing protein)
- srlf-30 (SXP/RAL-2 family protein Ani s 5-like cation-binding domain-containing protein)
- T05B4.13 (ShKT domain-containing protein)
- wrt-3 (Warthog protein 3)
- Y110A2AL.2 (CC domain-containing protein)
- Y76B12C.3 (Selenoprotein F;Selenoprotein F/M domain-containing protein)
- Y8A9A.2 (Flo11 domain-containing protein)

Genes expressed here: enriched, WBPaper00061340 (297):
his-24, rbg-3, C35E7.7, nhr-41, fbxb-30, srx-45, pdi-3, F13E9.11, cest-34, itm-2, ZK899.2, T02E1.8, hgap-2, lem-2, srlf-31, abu-4, C05D10.4, B0507.1, sym-2, F09C6.12, cutl-13, smrn-1, adal-1, lon-2, ncam-1,
str-222, C50B8.4, clp-2, tsp-13, crh-2, sru-1, C11D2.3, K11G12.6, C14B9.2, tpst-2, Y25C1A.2, ptrg-1, fbxl-5, nac-2, kup-1, ugtp-1, samt-1, his-57, lgx-1, F41G3.3, C05G5.1, B0286.1, ced-8, F18E3.12, F19B10.11,
R12E2.8, let-607, bam-2, F54F11.1, crp-1, gmeb-2, plx-2, nhr-162, F49C5.10, pros-1, irx-1, clc-12, slcr-46.2, C40A11.3, glo-4, enpl-1, eif-4A3, T25D10.4, F43C11.10, F43G6.4, cpn-1, T16A1.10, cky-1, ceh-6, nhr-242,
T22C1.12, C06B8.7, elf-1, exc-7, pst-1, F58D5.3, dex-1, C27C12.4, sptf-3, F49E11.2, ham-1, tmem-184, peb-1, K07A1.17, idpp-6, F52B5.7, atn-1, dod-24, oac-8, snf-7, F07C3.3, glam-4, lron-1, T28C12.6, let-522,
glb-20, pac-1, fmo-3, dmd-4, rec-1, fbxl-2, C17H12.37, C17H11.5, skr-19, cdh-1, F26F2.8, ZK863.8, B0393.5, ZK829.9, fbxb-31, C37C3.12, mel-11, ogdh-2, lron-2, ZK1010.8, cest-17, abts-1, F14B4.1, ensh-1, K02E10.6,
srlf-4, F28F5.4, gly-3, glr-7, ergi-1, C31G12.4, ztf-11, nstp-10, F16B3.2, H27A22.1, EEED8.18, F56C3.8, chts-1, egl-44, W04E12.2, nssp-74, fip-2, ire-1, R07E3.7, F26E4.7, ssp-28, K08C7.1, T26E3.5, Y39B6A.42, F38C2.7,
nrfl-1, T02E9.5, lat-1, zig-8, exos-4.2, F09C6.11, R07B7.9, K08C9.5, glit-1, F09F9.3, C39E9.8, pha-4, T09A12.8, F08D12.2, frm-2, Y43F4A.1, hil-7, trhr-1, ugt-57, ZK1053.3, F08D12.3, crld-1, pqn-8, F35G12.5, mtpn-1,
fnip-2, pqn-35, irld-17, C35D10.7, pqn-88, T11F8.12, F56D2.3, Y4C6B.7, W06D4.3, srlf-5, nep-12, C29E4.17, clec-187, nmgp-1, F40G9.6, B0310.6, pst-2, ral-1, F07C6.4, gadr-3, gld-4, F43G6.16, K04A8.1, hlh-6, srg-31,
T04H1.5, ZK836.3, W01C8.5, T09D3.3, C04G2.5, ugt-31, Y37D8A.16, K01C8.2, F12F6.1, ZK512.1, R193.2, ptl-1, F56C9.8, fbxc-32, T26E4.10, tbc-6, lnkn-1, F38B6.3, F28B4.4, wshc-2, htrl-1, W03G11.4, cdc-14, acs-2, pgp-14,
sup-37, F40G9.15, R05G6.9, F40E10.5, Y51H7C.10, rlbp-1, phg-1, sys-1, T03F1.11, F28F5.6, C30G12.1, nhr-173, xbx-9, kin-36, asp-4, T09A12.1, dbd-10, C53A5.11, F53G12.9, JC8.7, hum-2, B0361.3, Y57G11A.5, Y53G8AR.9, zipt-9,
C08F1.10, wdr-48, latd-1, nhr-66, oac-49, pdi-6, ZC84.6, tag-250, aman-3, pugs-10, F23H11.7, C11H1.5, Y65B4A.2, rhi-1, F17C11.11, T26E4.9, pqn-25, R07B1.9, C40A11.2, spin-2, Y9D1A.1, srh-244, trh-1, F07C3.9, slc-17.4,
snx-27, ZK896.1, C01B9.1, F52G3.5, C53D6.8, W09C3.3, best-11, F01F1.15, T15H9.5, F53B3.3, F35G12.12, C47E8.9, ZK666.14, trpp-12, nspg-4, scl-14, ntl-2.2, R01E6.2, F59B10.3, Y18H1A.8, C30F2.5, T12G3.4

Identifier: WBbt:0004524
Parent terms: is a g2
